# ATP citrate synthase activity

Organism: Aspergillus nidulans FGSC A4
Source: Gene Ontology annotations
Aspect: molecular function
Evidence codes: IBA biological aspect of ancestor; IEA electronic annotation

Catalysis of the reaction: acetyl-CoA + ADP + H+ + oxaloacetate + phosphate = ATP + citrate + CoA.

Genes annotated directly (2):
- aclA (protein aclA): enables, IEA
- ANIA_02436 (ATP-citrate synthase subunit aclB): enables, IBA; IEA

Identifier: GO:0003878
Synonyms: ATP-citrate (pro-S)-lyase activity
Parent terms: is a acyltransferase activity, acyl groups converted into alkyl on transfer
